ZNF567 (zinc finger protein 567)
Homo sapiens, ChEA3 tissue library, pancreas

Content: genes co-expressed with the factor in samples of this tissue

Co-expressed genes (300):
ZC3H8, GEMIN6, MTFMT, CEP76, MITD1, SIRT5, RBM34, RBMX2, NKAP, ZCCHC9, FSAF1, LIPT1, TRAPPC2, UQCRHL, TRNAU1AP, LYRM4, RSRC1, TSLIG1, SCNM1, C9orf85, ZNF487, NUP42, ZNF283, CMC2, LLPH,
NUDCD2, THUMPD2, ZNF669, LSM8, SNUPN, ZNF490, TVP23C, SNRPD1, ZNG1C, RAD51C, SWSAP1, LIAS, MRPL48, C8orf44, ZNF563, NDUFAF5, ITGAE, UBXN2A, TAS2R4, PSMG4, MTHFD2L, ZNF684, TTF1, PTGES3L, CRYZL1,
MBD4, LRRC28, SRFBP1, RPS6P20, CRLF3, ZNF273, PHAX, MRPS17, ZNF345, EFCAB11, PSMG3, COA1, NUDT6, CCDC59, MRPS25, ZNF674, CTD-2521M24.4, TYW5, CEP63, GEMIN2, MPLKIP, AC011380.8, EXOSC1, TEFM, DUSP28,
PPIL3, UPF3B, POLR3K, AAMDC, SMIM8, ABHD1, ZNHIT3, GMEB1, TAMM41, ARMCX7P, CEP83, ZNF226, TAF8, MRPS23, ZNF566, RP11-32P22.1, CIDECP1, ZSWIM7, GPR82, WDR83, SCIMP, MRPS18C, TRMT10B, CENPP, TRNT1,
ZNF527, UBE3D, ZFP82, FAAP24, ZNF234, C1orf52, LSM5, ANAPC10, CFHR1, HMGB1P5, ZNF829, PHKG1, PCBD2, ANAPC15, NDUFAF6, IFT22, RP9P, LSM6, METTL5, ZNF573, NKAPP1, ZNF790, FAM133B, EXOSC3, ESF1,
EEF1B2P4, HSCB, ZNF716, AC110926.4, SDCCAG8, THEM4, HMGB1P39, CIMIP2A, USE1, PTPN2, GTPBP8, FAIM, CCDC150, FAM161A, ZNF16, TPRKB, GTF2H2, LRRD1, ZMYM5, RP11-449H3.3, RP11-229P13.2, CEP19, PKD2L2, C18ORF21, RP11-58E21.1,
CHAC2, YAF2, DNAJC5B, CTC-539A10.7, MRPS11, MNAT1, IAH1, PTRHD1, TMEM116, RRP15, ZNF7, TMEM52B, NBR2, RPL31P61, TUBD1, ZBTB8A, CEACAM22P, EEF1AKMT2, BNIP3P28, ODAPH, COA6, ZNF583, XPA, CENPL, GPALPP1,
SNAPC5, DAND5, PRR4, HDIP1, NSMCE2, PUS10, TAF12, MTRES1, NIFK, ZNF846, HAUS3, PAAF1, ATG12, CTD-2006C1.13, RAD1, CTB-159G17.4, ZNF169, NEK5, PTCD1, PCLAF, MAGOHB, RP11-176H8.1, SKA1, DYNLT2B, GPATCH1,
RP11-809N15.3, CTC-451P13.1, RBM22P2, BOLA3, RP11-570L14.1, FRG1HP, CEP57L1, RP11-270M14.1, ANKRD39, MED15P9, MAPDA, GRK4, NAMPTP1, AK6, PIGBOS1, MAP1LC3C, CIRSR, MGC2752, EIF4EBP3, CCNH, RFESD, INGX, HYPK, PAM16, POP4,
CLNK, COQ6, NDUFS4, ZNF713, ZNF230, THG1L, RNF113A, EXOSC8, DENND10, RP11-157F20.1, ZNF544, TMEM138, AC027612.6, ZNF85, ZNF724, RPA3, EXD1, EEF1E1, CYP20A1, NSRP1, MRPL22, DEPDC4, RP11-124D2.7, ZCWPW1, XPNPEP3,
NVL, TOMM5, ZNF394, WNT9B, ZNF101, PSTK, ZBTB3, NDUFAF4, PSMD9, COMMD1, ETFBKMT, RPL5P4, RUFY2, FXN, METTL8, YWHAQP5, SARNP, C12orf43, ZNF430, IL40, DOCK8-AS1, NME6, ZC3H15, EMG1, COX19,
CNBD2, GTF2H5, PPHLN1, RWDD1, HDDC2, EXOSC7, PRPF38A, GTF2A2, MORN3, PPIG, ILKAP, LSM7, CFAP300, PHF7, RP11-849H4.2, ZNF90, ZNF850, CCDC66, RP9, LSM3, RPL26L1, KATNA1, Z97634.3, AL353898.1, RPL31P63
